# Dental Enamel Hypoplasia

Organism: Homo sapiens
Source: Harmonizome dataset DisGeNET Gene-Disease Associations
Set type: disease
Association: gene-disease associations curated from genetic association studies
Measurement: genetic association by data aggregation from genome-wide association and other genetic association studies

Genes (71):
ACP4 AIRE ALDH3A2 AMBN AMELX ATR BMP2 BMP4 CLDN1 COG6 COL17A1 COL7A1 CREBBP CYP27B1 CYP2R1 DDX59 DNAJC21 ENAM EP300 ERCC2 ERCC3 ERCC4 EVC2 FGF10 FGFR2
FGFR3 FLNB GALNT3 GJA1 GNAS GRHL2 GTF2E2 GTF2H5 HLA-DQA1 HLA-DQB1 HMGN2 IFT122 ITGA6 ITGB4 ITGB6 KCNJ2 KRT14 LAMA3 LAMB3 LAMC2 LONP1 MMP1 MPLKIP NECTIN4 NF1
NUP133 OCRL ODAPH OFD1 PCNT PEX1 PEX26 PEX6 PHEX PLEC PORCN PTDSS1 RELT RNF113A ROGDI RUNX2 STX16 TH TPH1 TPH2 VDR

Link: https://www.disgenet.org/browser/0/1/0/C0011351
